microRNA set: Dopaminergic Neurogenesis
Species: Mus musculus
Database: miEAA, miRPathDB WikiPathways mature

microRNAs (3):
- mmu-miR-133b-3p
- mmu-miR-29b-2-5p
- mmu-miR-471-3p
